Gene list: PMC6146524 F4
Species: Homo sapiens
Database: Enrichr library PFOCR Pathways 2023
Study: PMC6146524
Set type: genes read from a pathway figure of a published paper
Resource: https://pfocr.wikipathways.org/

Genes (12):
- ALG9 (ALG9 alpha-1,2-mannosyltransferase)
- ANXA1 (annexin A1)
- FUT8 (fucosyltransferase 8)
- GALE (UDP-galactose-4-epimerase)
- GALT (galactose-1-phosphate uridylyltransferase)
- ICAM1 (intercellular adhesion molecule 1)
- LEP (leptin)
- LEPR (leptin receptor)
- MGAT3 (beta-1,4-mannosyl-glycoprotein 4-beta-N-acetylglucosaminyltransferase)
- SEPTIN4 (septin 4)
- UGDH (UDP-glucose 6-dehydrogenase)
- UGP2 (UDP-glucose pyrophosphorylase 2)
